Organism: Homo sapiens
Source: Human Phenotype Ontology gene annotations

Genes with this phenotype in their diseases (1):
- ACVR1 (activin A receptor type 1): fibrodysplasia ossificans progressiva (OMIM:135100); Fibrodysplasia ossificans progressiva (ORPHA:337, very frequent)

Further genes annotated to more specific terms (13):
ABCC9 CANT1 EP300 FGFR1 FGFR2 FIG4 HOXA13 IFT56 NEK1 TOP2B TWIST1 VAC14 VPS35L

Phenotype: Abnormality of the first metatarsal bone
An anomaly of the first metatarsal bone.
Identifier: HP:0010054
Synonyms: Abnormality of the 1st long bone of foot
Parent terms: is a Abnormal metatarsal morphology
Child terms with annotated genes: Aplasia/hypoplasia of the 1st metatarsal (4); Broad first metatarsal (6); Short first metatarsal (6)
